decreased vascular permeability
Mus musculus, Mouse Genome Informatics, Mammalian Phenotype annotations of single-gene genotypes

reduced or slower ability of the blood vessels to permit the passage of substances such as fluid, heat, or gases

Identifier: MP:0003071
Synonyms: reduced vascular permeability
Parent terms: is a abnormal vascular permeability

Genes whose perturbation gives this phenotype (18):
- Ltc4s (leukotriene C4 synthase): Ltc4s<tm1Blam>/Ltc4s<tm1Blam> PMID:11319240
- Aqp1 (aquaporin 1): Aqp1<tm1Ask>/Aqp1<tm1Ask> PMID:10613915
- Tacr1 (tachykinin receptor 1): Tacr1<tm1Nge>/Tacr1<tm1Nge> PMID:12867261
- Cdh5 (cadherin 5): Cdh5<tm4(Cdh5/Fkbp,Ptprb/Mtor*)Dvst>/Cdh5<tm4(Cdh5/Fkbp,Ptprb/Mtor*)Dvst> PMID:22025303
- Cysltr1 (cysteinyl leukotriene receptor 1): Cysltr1<tm1Ykn>/Cysltr1<tm1Ykn> PMID:11932261
- Prss34 (serine protease 34): Prss34<tm1.1Hkar>/Prss34<tm1.1Hkar> PMID:27789480
- C3 (complement component 3): C3<tm1Crr>/C3<tm1Crr> PMID:10066708
- Rag1 (recombination activating 1): Rag1<tm1Mom>/Rag1<tm1Mom> PMID:10066708
- F2r (coagulation factor II thrombin receptor): F2r<tm1Pago>/F2r<tm1Pago> PMID:11120874
- Esm1 (endothelial cell-specific molecule 1): Esm1<tm1.1Rha>/Esm1<tm1.1Rha> PMID:25057127
- Ptgs2 (prostaglandin-endoperoxide synthase 2): Ptgs2<tm1Jed>/Ptgs2<tm1Jed> PMID:17110378; Ptgs2<tm2.1(Ptgs1)Fun>/Ptgs2<tm2.1(Ptgs1)Fun> PMID:17110378
- Nos3 (nitric oxide synthase 3, endothelial cell): Nos3<tm1Unc>/Nos3<tm1Unc> PMID:16886062
- Esam (endothelial cell-specific adhesion molecule): Esam<tm1Dvst>/Esam<tm1Dvst> PMID:16818677
- Kit (Kit proto-oncogene receptor tyrosine kinase): Kit<W>/Kit<W-v> PMID:12867261
- Hmgxb4 (HMG box domain containing 4): Hmgxb4<tm1.2Zhji>/Hmgxb4<tm1.2Zhji> PMID:33563757
- Myof (myoferlin): Myof<tm1Mcn>/Myof<tm1Mcn> PMID:17702744
- C4b (complement C4B): C4b<tm1Crr>/C4b<tm1Crr> PMID:10066708
- Prss57 (serine protease 57): Prss57<tm1.1Gne>/Prss57<tm1.1Gne> PMID:33214666
